# APOBEC3C K562

Organism: Homo sapiens
Source: ENCODE eCLIP, as collected in the RBP Gene Set Collection v1.0
Content: genes whose RNA carries reproducible eCLIP peaks of the protein in the named cell line

Bound RNAs (659):
CD59, RNPS1, ZNF24, PSMD3, PRKCSH, SEM1, RPS10-NUDT3, PSMG1, NAA10, RASSF1, RPS4X, MCL1, STAT5A, CALM3, ATP5ME, PRRC2A, TUBA1B, RPL41, PRDX1, KPNA4, RPS16, MRTO4, PCMT1, HSPA5, MORF4L2,
RPS29, ERF, CUTA, HMGB2, PSMD8, HNRNPA2B1, NDUFA5, HBG1, LAMTOR4, SRSF4, EEF1E1-BLOC1S5, NDUFC1, HNRNPC, EMD, APH1A, DDX21, EEF1E1, TSR3, LSM14A, RNA5SP387, ATP5IF1, PPP1R14A, RAC3, H2AC17, TRAFD1,
UBC, ISYNA1, ALDOA, ADARB1, RPN1, ANP32E, GABRE, NDUFC2-KCTD14, SLC50A1, TRIR, OCIAD1, UBA1, STXBP2, FAM120A, NPM3, AK2, PET100, AARS1, PAICS, NUCLEOLIN, COX5B, ZC3H11A, MRPS21, PPP6R1, RPL24,
H3C12, ATF4, TUFM, ILF2, SOD1, TMA7, AGRN, TMSB10, TMX2, ENSA, KHDRBS1, BEX4, EML2, CIRBP, PFDN6, PABPC1, CST3, MRPS18B, UQCR11, FSCN3, GAS5, RPS17, TMEM258, NCAPG2, TMBIM6,
SEC61G, HSPD1, LRRC59, ILRUN, CKB, C11orf58, PKP3, CTDSP2, CNBP, RSKR, NDUFS7, MAP2K7, NONO, BCL2L2-PABPN1, FZD3, LRPPRC, ILF3, UXT, RPL35, RNA5SP48, PRPS1, U2AF2, RNF19B, SNRPD2, LINC01830,
TSNAX, MCM7, MRPL41, UBL5, MARCKSL1, GAPDH, RHOC, NME2, RAB35, LMNA, WDR43, SLIRP, SREBF2, SSR4, PSMB3, OAZ1, PEBP1, TFRC, RPL23, POLR2G, FSCN1, PSMB7, CAPZA1, TIMM13, RPL18A,
HOXB7, RPL15, RPL8, PDAP1, FAM178B, HBM, HMGCS1, RPS21, RHOT2, CKAP5, NDUFA7, HBA1, EPHB4, ACTL6A, ZMAT2, SRGN, SRRT, RPS18, DAZAP1, PRPF8, RNA5SP87, NASP, CCT3, FOXRED1, HOOK2,
GOLGA2, PPP3R1, MYL6B, CIB1, PSMD4, PNPLA2, SEC31A, ZWINT, PRDX2, SLC37A3, TPI1, DNPH1, GAGE1, TRMT112, CD63, TLE5, ATP5F1B, VAPA, PSMD7, EPB41, COPG2, RNA5SP149, NDUFA3, RNF187, ANKS1B,
ZFPM1, ENO1, NDUFS3, FDPS, CDV3, MZT2B, CANX, COPS6, ATP5MF, COX6A1, PTTG1, LSM3, ATP5MC1, CCDC9, SNRPF, CLSTN3, RNA5SP355, POLR2F, RPS2, UBE2I, RPS28, BOP1, NDUFS6, HNRNPU, GYPB,
AGPAT3, INSIG1, PAGE1, CKS2, ATF6B, PHB1, LSM7, SSBP1, ZMYND19, SART1, UBE2E1, SNORD3B-1, HDDC2, ZBED6, GSTP1, SETD5, ELOF1, SEMA7A, RNA5SP248, SNRPD1, RNF181, TKT, ZNF768, POMP, STT3A,
MAP4K4, MATR3, RPS10, MFGE8, KDM5C, HBG2, PSMA1, ILK, NAP1L1, TXNRD1, LRRC41, UBXN1, DERPC, RRBP1, RPL39P3, PSMD11, NACA, RAB11A, RBM3, FAHD2B, NUCKS1, HEMGN, QPRT, KRT10, NDUFB8,
ARHGAP4, CYBA, TMEM181, NUP205, SNRNP70, CIZ1, HNRNPDL, FKBP8, DDX39B, RPL37A, ARPC1B, CTSB, PABPN1, R3HDM4, SQSTM1, SLC25A37, BLVRB, UBR4, TUBA1C, DPM3, PDIA6, RPS19, TNNT1, PSMA4, TIMP1,
XRCC6, RPL27A, NDUFB1, CRTAP, UQCC2, GPBP1L1, NDUFB4, ERP29, PDIA3, ATP5MC2, RFC4, HNRNPUL2-BSCL2, HNRNPH1, SF3B4, VHL, CYC1, ARPP19, REX1BD, MTA2, SMCHD1, NEDD8, AKR1A1, DPP7, CDC42, TSLIG3B,
CHMP4B, MYH9, RPS11, PRPF19, DMTN, CPOX, NDUFB5, MYL12A, DDOST, SMAP2, RTN4, RPS14, RPN2, CERS5, TMSB4X, HSPA9, RPS23, MORF4L1, MAGEC2, SLC18B1, TM9SF2, DDX5, CHD4, SNU13, LINC01610,
PFDN5, INPPL1, CLIC1, CALR, DDX6, CD52, RPL11, RHOA, CHCHD2, STARD4, PGK1, RPL27, SUMO2, MAGEA1, TMED9, CORO1C, VAMP8, SPCS3, DUS1L, TPM3, NDUFA1, AAMP, HNRNPH3, MYL4, RBBP7,
RPL9, GANAB, HOXB9, RANGAP1, SS18L1, MIDN, CALM2, RPL18AP3, LUC7L2, MRFAP1, LGALS1, PARP1, SNRPB, PTGES3, PPIB, PUF60, RPS26, RRP1, CCDC124, MAP4, LDHA, BTK, ZNF428, RPL5, RPL21,
TAF15, HNRNPA0, EIF3K, SKP1, DAD1, PICALM, ATP5MC3, MIR142HG, RHAG, SNRPG, DDIT4, RBX1, CCDC91, GDI1, RNA5SP259, PSAP, TXN, SMS, NDUFC2, PTOV1, SMARCA4, SRSF2, HNRNPA1, NEAT1, HBZ,
JPT2, SRP72, DAP3, RN7SKP230, CHTF8, LAMTOR5, HMGA1, FLVCR2, ROMO1, GSTO1, TMPO, CDK2AP1, GPI, MPP1, LMNB1, COPZ1, SERP1, SSU72, POLR2L, NUDT3, HSP90B1, CCDC47, JUND, NME1-NME2, NDUFA13,
PFDN2, GPAA1, PTCD1, PSMB6, P2RY1, RPL39, SLC39A7, UBN2, PTPRA, EEF1D, UAP1, TRAPPC3, SMARCD2, HNRNPL, PDHA1, PTMS, NDUFV2, ARPC3, CALU, NME4, C21orf58, MDH2, SNRNP200, IGF2R, PSMB4,
AURKAIP1, GRIPAP1, ATP5PO, ATP5MG, MYADM, TOMM7, MPC1, OSBP2, ICAM5, EIF4G2, GNG5, COX6B1, APRT, EEF1G, RNA5SP370, NOC2L, MAZ, UBA52, SRSF5, ATP5MJ, TUBB4B, RNA5SP450, ATP5F1A, KRT19, NSUN2,
STAT3, FTH1, NUP210, HNRNPD, ZBTB7B, B2M, DYNLL2, PCLAF, TRAF4, MAGOH, AP1S1, RPS25, BAX, TMCO1, INO80E, SAT1, KIFC1, RNA5SP366, NHSL2, SERF2, LASP1, POLD1, RSRP1, PFN1, ATP1B3,
PABPC4, METTL26, TSNAX-DISC1, PRAME, TRA2A, CCT4, JPT1, PDCD6-AHRR, HSPG2, RANBP1, GLB1, HSBP1, RPS6KB2, PSMB5, NOP10, SRRM2, SNRPD3, PPP1CB, GNB2, EIF4G1, NR1H2, DDX3X, IMP3, ATP5MK, SNHG29,
TRIM28, ERH, UBE2D3, PPIP5K2, VASP, NDUFB2, FAM162A, ANKRD52, OOEP, ATP5F1E, FBL, EIF2S3, BIRC5, YWHAH, SDHA, ANP32A, RCC1, FUS, CCT7, PPP5C, COX7C, SMG7, ATXN7L3B, RPL31, IFITM1,
YBX1, TNPO2, MDK, PRMT1, GNB1, NME1, PDIA4, PYCR2, RPL13, NRDC, CCND3, SFT2D2, CMPK1, ALDOC, ACTN4, LINC01237, XPO1, CDK4, TMUB1, GIGYF1, RNU6-9, HNRNPUL2, NDUFV1, ACTR2, ETFB,
LENG8, SFT2D1, MYL6, RPL36, SDF2L1, HBE1, PPIH, AHSA1, ATP5MF-PTCD1, HAT1, UROD, NEDD8-MDP1, ARF1, PTMA, ANP32B, RPS24, ACAT2, DDAH2, ZFC3H1, MRPL2, ARL6IP1, TOMM6, HSP90AA1, KCNH2, GDI2,
SELENOH, ATP6V1G2-DDX39B, MRPL16, AUP1, ARF5, PDCD6, ASNS, PPP1R8, CTSZ, ST3GAL3, SET, UQCR10, RAN, DYNC1H1, SLC25A3, RNA5SP481, NDUFS5, COX7A2, MED24, GUK1, NDUFA2, MYL12B, OST4, FLNA, TIMP4,
CTTN, CSTB, COX7B, SNHG8, LSM14B, XRCC5, VTI1B, EIF1, RPS9
